Organism: Homo sapiens
Source: miEAA, miRPathDB WikiPathways mature

microRNAs (24):
hsa-miR-3134, hsa-miR-29b-1-5p, hsa-miR-204-5p, hsa-miR-30c-5p, hsa-miR-618, hsa-miR-96-5p, hsa-miR-124-3p, hsa-miR-125a-5p, hsa-miR-223-3p, hsa-miR-138-5p, hsa-miR-9-5p, hsa-miR-4804-3p, hsa-miR-451a, hsa-miR-21-3p, hsa-miR-591, hsa-miR-133a-3p, hsa-miR-125b-5p, hsa-miR-146a-5p, hsa-miR-203a-3p, hsa-miR-146b-5p, hsa-miR-200a-3p, hsa-miR-4720-3p, hsa-let-7a-5p, hsa-miR-555

microRNA set: ncRNAs involved in STAT3 signaling in hepatocellular carcinoma
